microRNA set: NONMMUG016726
Species: Mus musculus
Database: miEAA, NPInter mature

microRNAs (1):
mmu-miR-151-3p
